Compound: scriptaid
Species: Homo sapiens
Database: DSigDB
Evidence: ChEMBL activity

Targets (2):
- CFTR (CF transmembrane conductance regulator)
- HDAC7 (histone deacetylase 7)
